GO term: radial spoke
Species: Rattus norvegicus
Database: Gene Ontology annotations
Description: Protein complex that links the outer microtubule doublet of a 9+2 type ciliary or flagellar axoneme with the sheath that surrounds the central pair of microtubules. Composed of a stalk that attaches to each doublet microtubule and a globular structure (spoke head) that projects toward the central pair of microtubules.
Identifier: GO:0001534
Parent terms: is a protein-containing complex; part of axoneme
Child terms with annotated genes: radial spoke head (4); radial spoke stalk (1); radial spoke 1 (3); radial spoke 2 (1); radial spoke 3 (3)
Aspect: cellular component
Evidence codes: IBA biological aspect of ancestor; IEA electronic annotation; ISO sequence orthology; ISS sequence or structural similarity

Genes annotated directly (4):
- Cfap206 (cilia and flagella associated protein 206): part of, ISS
- Dydc1 (DPY30 domain containing 1): part of, IBA; ISO
- Iqub (IQ motif and ubiquitin domain containing): part of, ISS; IEA; ISO
- Rsph4a (radial spoke head component 4A): part of, IEA

Genes annotated directly: part of, ISO (4):
- Cfap119 (cilia and flagella associated protein 119)
- Dnajb13 (DnaJ heat shock protein family (Hsp40) member B13)
- Nme5 (NME/NM23 family member 5)
- Rsph14 (radial spoke head 14 homolog)

Genes annotated directly: part of, IEA; ISO (4):
- Ropn1l (rhophilin associated tail protein 1-like)
- Rsph1 (radial spoke head component 1)
- Rsph6a (radial spoke head 6 homolog A)
- Rsph9 (radial spoke head component 9)

Further genes annotated to more specific terms (1):
Cfap61
